GO term: positive regulation of calcineurin-NFAT signaling cascade
Species: Danio rerio
Database: Gene Ontology annotations
Description: Any process that activates or increases the frequency, rate or extent of signaling via the calcineurin-NFAT signaling cascade.
Identifier: GO:0070886
Synonyms: positive regulation of calcineurin-NFAT signalling cascade; up regulation of calcineurin-NFAT signaling cascade; up-regulation of calcineurin-NFAT signaling cascade; upregulation of calcineurin-NFAT signaling cascade
Parent terms: is a regulation of calcineurin-NFAT signaling cascade; is a positive regulation of calcineurin-mediated signaling
Regulates: positively regulates calcineurin-NFAT signaling cascade
Aspect: biological process
Evidence codes: IBA biological aspect of ancestor

Genes annotated directly (2):
- lmcd1 (LIM and cysteine rich domains 1): involved in, IBA
- wu:fc13h05 (wu:fc13h05): involved in, IBA
